# L 741211

Organism: Homo sapiens
Source: DSigDB
Evidence: PubChem bioassay activity

Targets (2):
- CHRM4 (cholinergic receptor muscarinic 4)
- KCNK9 (potassium two pore domain channel subfamily K member 9)
